Organism: Homo sapiens
Source: Harmonizome dataset NURSA Protein Complexes
Set type: protein complex
Association: protein-protein complex associations by identification of protein in complex recovered using IP-MS
Measurement: protein complex by immuno-precipitation followed by mass spectrometry

Genes (52):
- ACTG2 (actin gamma 2, smooth muscle)
- ACTL6A (actin like 6A)
- CBR1 (carbonyl reductase 1)
- CCT5 (chaperonin containing TCP1 subunit 5)
- CD1E (CD1e molecule)
- DAP (death associated protein)
- DDX17 (DEAD-box helicase 17)
- DDX39A (DExD-box helicase 39A)
- DLAT (dihydrolipoamide S-acetyltransferase)
- EEF1A2 (eukaryotic translation elongation factor 1 alpha 2)
- EEF1G (eukaryotic translation elongation factor 1 gamma)
- EIF4A2 (eukaryotic translation initiation factor 4A2)
- EXOSC4 (exosome component 4)
- GFOD1 (Gfo/Idh/MocA-like oxidoreductase domain containing 1)
- HDAC1 (histone deacetylase 1)
- HEATR1 (HEAT repeat containing 1)
- HNRNPU (heterogeneous nuclear ribonucleoprotein U)
- HSP90AA1 (heat shock protein 90 alpha family class A member 1)
- HSP90AB1 (heat shock protein 90 alpha family class B member 1)
- HSPA1B (heat shock protein family A (Hsp70) member 1B)
- HSPA2 (heat shock protein family A (Hsp70) member 2)
- HSPA5 (heat shock protein family A (Hsp70) member 5)
- HSPA6 (heat shock protein family A (Hsp70) member 6)
- HSPA8 (heat shock protein family A (Hsp70) member 8)
- HSPB1 (heat shock protein family B (small) member 1)
- LMNA (lamin A/C)
- LOC100130283 (uncharacterized LOC100130283)
- MAD1L1 (mitotic arrest deficient 1 like 1)
- MTA2 (metastasis associated 1 family member 2)
- NOL11 (nucleolar protein 11)
- NT5C2 (5'-nucleotidase, cytosolic II)
- PCMT1 (protein-L-isoaspartate (D-aspartate) O-methyltransferase)
- PHGDH (phosphoglycerate dehydrogenase)
- POLDIP3 (DNA polymerase delta interacting protein 3)
- PRPF19 (pre-mRNA processing factor 19)
- RAB38 (RAB38, member RAS oncogene family)
- RBBP7 (RB binding protein 7, chromatin remodeling factor)
- RILPL1 (Rab interacting lysosomal protein like 1)
- SHTN1 (shootin 1)
- SMC1A (structural maintenance of chromosomes 1A)
- SMC3 (structural maintenance of chromosomes 3)
- TARDBP (TAR DNA binding protein)
- TBL1XR1 (TBL1X/Y related 1)
- TCOF1 (treacle ribosome biogenesis factor 1)
- TOP2A (DNA topoisomerase II alpha)
- TUBA3E (tubulin alpha 3e)
- TUBB (tubulin beta class I)
- TUBB2A (tubulin beta 2A class IIa)
- TUBB4B (tubulin beta 4B class IVb)
- UTP15 (UTP15 small subunit processome component)
- VIM (vimentin)
- WRNIP1 (WRN helicase interacting protein 1)

Gene list: BL6040 (WDR43)
